dorsal head epidermis
Drosophila melanogaster, Alliance of Genome Resources curated wild-type expression

The epidermis of the dorsal region of the embryonic head.

Identifier: FBbt:00015246
Parent terms: is a epidermis; is a anterior ectoderm derivative; part of embryonic dorsal pouch

Genes expressed here (89):
- TwdlD (TweedleD): (embryonic stage 16, RNA in situ); (embryonic stage 14, RNA in situ); 2 more
- IP3K2 (Inositol 1,4,5-triphosphate kinase 2): (embryonic stage 13, RNA in situ); (embryonic stage 16, RNA in situ); 2 more
- CG9691 (uncharacterized protein): (embryonic stage 15, RNA in situ); (embryonic stage 14, RNA in situ); 2 more
- oc (ocelliless): (embryonic stage 15, RNA in situ); (embryonic stage 13, RNA in situ); 2 more
- crok (crooked): (embryonic stage 13, RNA in situ); (embryonic stage 14, RNA in situ); 2 more
- Tsf2 (Transferrin 2): (embryonic stage 16, RNA in situ); (embryonic stage 14, RNA in situ); 2 more
- Vdup1 (Vitamin D[[3]] up-regulated protein 1): (embryonic stage 16, RNA in situ); (embryonic stage 15, RNA in situ); 2 more
- CG1136 (uncharacterized protein): (embryonic stage 16, RNA in situ); (embryonic stage 14, RNA in situ); 2 more
- CG8312 (uncharacterized protein): (embryonic stage 16, RNA in situ); (embryonic stage 14, RNA in situ); 2 more
- knk (knickkopf): (embryonic stage 14, RNA in situ); (embryonic stage 16, RNA in situ); 2 more
- Pgant2 (Polypeptide N-Acetylgalactosaminyltransferase 2): (embryonic stage 14, RNA in situ); (embryonic stage 16, RNA in situ); 2 more
- Osi14 (Osiris 14): (embryonic stage 14, RNA in situ); (embryonic stage 15, RNA in situ); 2 more
- sala (spalt-adjacent): (embryonic stage 15, RNA in situ); (embryonic stage 13, RNA in situ); 2 more
- slow (slowdown): (embryonic stage 13, RNA in situ); (embryonic stage 15, RNA in situ); 2 more
- CG13847 (uncharacterized protein): (embryonic stage 14, RNA in situ); (embryonic stage 16, RNA in situ); 2 more
- CG34375 (uncharacterized protein): (embryonic stage 13, RNA in situ); (embryonic stage 15, RNA in situ); 2 more
- lbe (ladybird early): (embryonic stage 11, immunohistochemistry) PMID:14519845
- Ddc (Dopa decarboxylase): (embryonic stage 16, RNA in situ); (embryonic stage 13, RNA in situ); 2 more
- mld (molting defective): (embryonic stage 14, RNA in situ); (embryonic stage 13, RNA in situ); 2 more
- Sema5c (Semaphorin 5c): (embryonic stage 13, RNA in situ); (embryonic stage 14, RNA in situ); 2 more
- CG4511 (uncharacterized protein): (embryonic stage 16, RNA in situ); (embryonic stage 13, RNA in situ); 2 more
- CG12268 (uncharacterized protein): (embryonic stage 16, RNA in situ); (embryonic stage 14, RNA in situ); 2 more
- Prip (prip): (embryonic stage 16, RNA in situ); (embryonic stage 14, RNA in situ); 2 more
- BicD (Bicaudal D): (embryonic stage 13, RNA in situ); (embryonic stage 14, RNA in situ); 2 more
- mmd (mind-meld): (embryonic stage 16, RNA in situ); (embryonic stage 13, RNA in situ); 2 more
- Vajk4 (Vajk4): (embryonic stage 16, RNA in situ); (embryonic stage 13, RNA in situ); 2 more
- CG9717 (uncharacterized protein): (embryonic stage 14, RNA in situ); (embryonic stage 13, RNA in situ); 2 more
- Jupiter (jupiter): (embryonic stage 16, RNA in situ); (embryonic stage 15, RNA in situ); 2 more
- dbo (diablo): (embryonic stage 14, RNA in situ); (embryonic stage 16, RNA in situ); 2 more
- CG8568 (uncharacterized protein): (embryonic stage 14, RNA in situ); (embryonic stage 16, RNA in situ); 2 more
- CG8736 (uncharacterized protein): (embryonic stage 15, RNA in situ); (embryonic stage 13, RNA in situ); 2 more
- Cpr62Bc (Cuticular protein 62Bc): (embryonic stage 16, RNA in situ); (embryonic stage 14, RNA in situ); 2 more
- CG9008 (uncharacterized protein): (embryonic stage 16, RNA in situ); (embryonic stage 15, RNA in situ); 2 more
- CG8927 (uncharacterized protein): (embryonic stage 16, RNA in situ); (embryonic stage 14, RNA in situ); 2 more
- Cyp301a1 (Cytochrome P450 301a1): (embryonic stage 13, RNA in situ); (embryonic stage 15, RNA in situ); 2 more
- Obp56a (Odorant-binding protein 56a): (embryonic stage 13, RNA in situ); (embryonic stage 15, RNA in situ); 2 more
- CG10657 (uncharacterized protein): (embryonic stage 14, RNA in situ); (embryonic stage 15, RNA in situ); 2 more
- CG13606 (uncharacterized protein): (embryonic stage 16, RNA in situ); (embryonic stage 15, RNA in situ); 2 more
- CG17780 (uncharacterized protein): (embryonic stage 16, RNA in situ); (embryonic stage 14, RNA in situ); 2 more
- caup (caupolican): (embryonic stage 16, RNA in situ); (embryonic stage 14, RNA in situ); 2 more
- shg (shotgun): (embryonic stage 14, RNA in situ); (embryonic stage 16, RNA in situ); 2 more
- CG17781 (uncharacterized protein): (embryonic stage 13, RNA in situ); (embryonic stage 15, RNA in situ); 2 more
- pasi1 (pasiflora 1): (embryonic stage 13, RNA in situ); (embryonic stage 16, RNA in situ); 2 more
- CG10359 (uncharacterized protein): (embryonic stage 16, RNA in situ); (embryonic stage 15, RNA in situ); 2 more
- Qsox1 (Quiescin sulfhydryl oxidase 1): (embryonic stage 14, RNA in situ); (embryonic stage 15, RNA in situ); 2 more
- CG14636 (uncharacterized protein): (embryonic stage 13, RNA in situ); (embryonic stage 15, RNA in situ); 2 more
- eya (eyes absent): (embryonic stage 10, RNA in situ) PMID:11731450
- Epg5 (ectopic P-granules autophagy protein 5): (embryonic stage 16, RNA in situ); (embryonic stage 13, RNA in situ); 2 more
- E(spl)mbeta-HLH (Enhancer of split mbeta, helix-loop-helix): (embryonic stage 14, RNA in situ); (embryonic stage 13, RNA in situ); 2 more
- Cpr97Ea (Cuticular protein 97Ea): (embryonic stage 15, RNA in situ); (embryonic stage 13, RNA in situ); 2 more
- kune (kune-kune): (embryonic stage 16, RNA in situ); (embryonic stage 13, RNA in situ); 2 more
- pot (papillote): (embryonic stage 15, RNA in situ); (embryonic stage 16, RNA in situ); 2 more
- Fatp2 (Fatty acid transport protein 2): (embryonic stage 14, RNA in situ); (embryonic stage 15, RNA in situ); 2 more
- bowl (brother of odd with entrails limited): (embryonic stage 16, RNA in situ); (embryonic stage 15, RNA in situ); 2 more
- ImpL1 (Ecdysone-inducible gene L1): (embryonic stage 15, RNA in situ); (embryonic stage 14, RNA in situ); 2 more
- Nepl15 (Neprilysin-like 15): (embryonic stage 14, RNA in situ); (embryonic stage 16, RNA in situ); 2 more
- Pura (Puratrophin-1-like): (embryonic stage 15, RNA in situ); (embryonic stage 14, RNA in situ); 2 more
- Ance (Angiotensin converting enzyme): (embryonic stage 16, RNA in situ); (embryonic stage 13, RNA in situ); 2 more
- CG5455 (uncharacterized protein): (embryonic stage 15, RNA in situ); (embryonic stage 13, RNA in situ); 2 more
- CG6040 (uncharacterized protein): (embryonic stage 15, RNA in situ); (embryonic stage 14, RNA in situ); 2 more
- CG30440 (uncharacterized protein): (embryonic stage 13, RNA in situ); (embryonic stage 15, RNA in situ); 2 more
- apt (apontic): (embryonic stage 13, RNA in situ); (embryonic stage 14, RNA in situ); 2 more
- CG3376 (uncharacterized protein): (embryonic stage 14, RNA in situ); (embryonic stage 15, RNA in situ); 2 more
- CG2150 (uncharacterized protein): (embryonic stage 13, RNA in situ); (embryonic stage 14, RNA in situ); 2 more
- CG42319 (uncharacterized protein): (embryonic stage 15, RNA in situ); (embryonic stage 14, RNA in situ); 2 more
- cold (coiled): (embryonic stage 13, RNA in situ); (embryonic stage 16, RNA in situ); 2 more
- NetB (Netrin-B): (embryonic stage 14, RNA in situ); (embryonic stage 13, RNA in situ); 2 more
- CrebA (Cyclic-AMP response element binding protein A): (embryonic stage 14, RNA in situ); (embryonic stage 15, RNA in situ); 2 more
- Est17: (embryonic stage 15, RNA in situ); (embryonic stage 16, RNA in situ); 2 more
- rib (ribbon): (embryonic stage 13, RNA in situ); (embryonic stage 15, RNA in situ); 2 more
- nw (narrow): (embryonic stage 13, RNA in situ); (embryonic stage 15, RNA in situ); 2 more
- Pepck1 (Phosphoenolpyruvate carboxykinase 1): (embryonic stage 15, RNA in situ); (embryonic stage 16, RNA in situ); 2 more
- chas (chascon): (embryonic stage 14, RNA in situ); (embryonic stage 16, RNA in situ); 2 more
- Osi2 (Osiris 2): (embryonic stage 14, RNA in situ); (embryonic stage 16, RNA in situ); 2 more
- Tb (Tubby): (embryonic stage 13, RNA in situ); (embryonic stage 14, RNA in situ); 2 more
- CG42748 (uncharacterized protein): (embryonic stage 15, RNA in situ); (embryonic stage 14, RNA in situ); 2 more
- D (Dichaete): (embryonic stage 14, RNA in situ); (embryonic stage 16, RNA in situ); 2 more
- yellow-b (yellow-b): (embryonic stage 14, RNA in situ); (embryonic stage 16, RNA in situ); 2 more
- Optix (optix): (embryonic stage 14, RNA in situ); (embryonic stage 13, RNA in situ); 2 more
- Cda5 (Chitin deacetylase-like 5): (embryonic stage 14, RNA in situ); (embryonic stage 16, RNA in situ); 2 more
- CG14110 (uncharacterized protein): (embryonic stage 14, RNA in situ); (embryonic stage 13, RNA in situ); 2 more
- frac (faulty attraction): (embryonic stage 16, RNA in situ); (embryonic stage 13, RNA in situ); 2 more
- CG15544 (uncharacterized protein): (embryonic stage 16, RNA in situ); (embryonic stage 13, RNA in situ); 2 more
- cnc (cap-n-collar): (embryonic stage 15, RNA in situ); (embryonic stage 16, RNA in situ); 2 more
- MSBP (membrane steroid binding protein): (embryonic stage 14, RNA in situ); (embryonic stage 13, RNA in situ); 2 more
- CG17786 (uncharacterized protein): (embryonic stage 13, RNA in situ); (embryonic stage 15, RNA in situ); 2 more
- St1 (Sulfotransferase 1): (embryonic stage 16, RNA in situ); (embryonic stage 14, RNA in situ); 2 more
- CG8388 (uncharacterized protein): (embryonic stage 16, RNA in situ); (embryonic stage 13, RNA in situ); 2 more
- CG42342 (uncharacterized protein): (embryonic stage 14, RNA in situ); (embryonic stage 15, RNA in situ); 2 more
